GO term: enoyl-CoA hydratase activity
Species: Sus scrofa
Database: Gene Ontology annotations
Description: Catalysis of the reaction: a 3-hydroxy-fatty acyl-CoA = a enoyl-CoA + H2O. This reaction usually occurs in the reverse direction, leading to the reduction of the double bound of enoyl-CoA in position 2 or 3. Specific reactions catalyzed include: a 4-saturated-(3S)-3-hydroxyacyl-CoA = a (3E)-enoyl-CoA + H2O and a (3S)-3-hydroxyacyl-CoA = a (2E)-enoyl-CoA + H2O.
Identifier: GO:0004300
Synonyms: 3-hydroxy-fatty acyl-CoA dehydratase; 3-hydroxyacyl-CoA dehydratase; short-chain enoyl-CoA hydratase activity
Parent terms: is a hydro-lyase activity
Child terms with annotated genes: 3-hydroxyacyl-CoA dehydratase activity (9); 3-hydroxypropionyl-CoA dehydratase activity (1)
Aspect: molecular function
Evidence codes: IBA biological aspect of ancestor; IEA electronic annotation; ISS sequence or structural similarity

Genes annotated directly (6):
- AUH (AU RNA binding methylglutaconyl-CoA hydratase): enables, IBA; IEA
- ECHDC2 (enoyl-CoA hydratase domain containing 2): enables, IEA
- ECHS1 (enoyl-CoA hydratase, short chain 1): enables, IEA
- EHHADH (enoyl-CoA hydratase and 3-hydroxyacyl CoA dehydrogenase): enables, IEA
- HADHA (hydroxyacyl-CoA dehydrogenase trifunctional multienzyme complex subunit alpha): enables, IEA; ISS; IBA
- HSD17B4 (hydroxysteroid 17-beta dehydrogenase 4): enables, IBA; IEA

Further genes annotated to more specific terms (6):
CDYL HACD1 HACD2 HACD3 HACD4 HTD2
